Organism: Homo sapiens
Source: Harmonizome dataset NURSA Protein Complexes
Set type: protein complex
Association: protein-protein complex associations by identification of protein in complex recovered using IP-MS
Measurement: protein complex by immuno-precipitation followed by mass spectrometry

Genes (101):
- ABCA13 (ATP binding cassette subfamily A member 13)
- ACTG1 (actin gamma 1)
- ACTG2 (actin gamma 2, smooth muscle)
- ALDOA (aldolase, fructose-bisphosphate A)
- ALMS1 (ALMS1 centrosome and basal body associated protein)
- ANKRD17 (ankyrin repeat domain 17)
- APOE (apolipoprotein E)
- ARCN1 (archain 1 coat protein complex I subunit delta)
- CAPZA1 (capping actin protein of muscle Z-line subunit alpha 1)
- CAPZA2 (capping actin protein of muscle Z-line subunit alpha 2)
- CAPZB (capping actin protein of muscle Z-line subunit beta)
- CCDC7 (coiled-coil domain containing 7)
- CD2AP (CD2 associated protein)
- CEP350 (centrosomal protein 350)
- CEP43 (centrosomal protein 43)
- CRMP1 (collapsin response mediator protein 1)
- CSTF3 (cleavage stimulation factor subunit 3)
- DDX17 (DEAD-box helicase 17)
- DDX18 (DEAD-box helicase 18)
- DDX39A (DExD-box helicase 39A)
- DPYSL2 (dihydropyrimidinase like 2)
- DPYSL3 (dihydropyrimidinase like 3)
- EEF1A1 (eukaryotic translation elongation factor 1 alpha 1)
- EEF1A2 (eukaryotic translation elongation factor 1 alpha 2)
- EEF1G (eukaryotic translation elongation factor 1 gamma)
- EIF4A2 (eukaryotic translation initiation factor 4A2)
- ENO1 (enolase 1)
- EWSR1 (EWS RNA binding protein 1)
- FLNA (filamin A)
- FUS (FUS DNA/RNA binding protein)
- GAPDH (glyceraldehyde-3-phosphate dehydrogenase)
- GCN1 (GCN1 activator of EIF2AK4)
- GPI (glucose-6-phosphate isomerase)
- GTF2I (general transcription factor IIi)
- HCFC1 (host cell factor C1)
- HNRNPC (heterogeneous nuclear ribonucleoprotein C)
- HNRNPM (heterogeneous nuclear ribonucleoprotein M)
- HNRNPU (heterogeneous nuclear ribonucleoprotein U)
- HNRNPUL1 (heterogeneous nuclear ribonucleoprotein U like 1)
- HSP90AA1 (heat shock protein 90 alpha family class A member 1)
- HSP90AB1 (heat shock protein 90 alpha family class B member 1)
- HSPA1B (heat shock protein family A (Hsp70) member 1B)
- HSPA1L (heat shock protein family A (Hsp70) member 1 like)
- HSPA2 (heat shock protein family A (Hsp70) member 2)
- HSPA5 (heat shock protein family A (Hsp70) member 5)
- HSPA6 (heat shock protein family A (Hsp70) member 6)
- HSPA8 (heat shock protein family A (Hsp70) member 8)
- HSPB1 (heat shock protein family B (small) member 1)
- KPNB1 (karyopherin subunit beta 1)
- LDHA (lactate dehydrogenase A)
- LDHB (lactate dehydrogenase B)
- LMNA (lamin A/C)
- METTL13 (methyltransferase 13, eEF1A N-terminus and K55)
- MSANTD2 (Myb/SANT DNA binding domain containing 2)
- MYH9 (myosin heavy chain 9)
- MYO9A (myosin IXA)
- NDRG1 (N-myc downstream regulated 1)
- NPM1 (nucleophosmin 1)
- OTOG (otogelin)
- PARP1 (poly(ADP-ribose) polymerase 1)
- PCBP1 (poly(rC) binding protein 1)
- PCBP2 (poly(rC) binding protein 2)
- PEBP1 (phosphatidylethanolamine binding protein 1)
- PGK1 (phosphoglycerate kinase 1)
- PKM (pyruvate kinase M1/2)
- PPP1CB (protein phosphatase 1 catalytic subunit beta)
- PPP2R1B (protein phosphatase 2 scaffold subunit Abeta)
- PPP2R3C (protein phosphatase 2 regulatory subunit B''gamma)
- PRDX1 (peroxiredoxin 1)
- PRDX2 (peroxiredoxin 2)
- PTBP1 (polypyrimidine tract binding protein 1)
- PUF60 (poly(U) binding splicing factor 60)
- RABGAP1 (RAB GTPase activating protein 1)
- RFC3 (replication factor C subunit 3)
- RIF1 (replication timing regulatory factor 1)
- RPL11 (ribosomal protein L11)
- RPL19 (ribosomal protein L19)
- RUVBL1 (RuvB like AAA ATPase 1)
- RUVBL2 (RuvB like AAA ATPase 2)
- SCARB1 (scavenger receptor class B member 1)
- SFPQ (splicing factor proline and glutamine rich)
- TFG (trafficking from ER to golgi regulator)
- TKT (transketolase)
- TPI1 (triosephosphate isomerase 1)
- TRIM21 (tripartite motif containing 21)
- TRIM28 (tripartite motif containing 28)
- TUBA1C (tubulin alpha 1c)
- TUBA3E (tubulin alpha 3e)
- TUBAL3 (tubulin alpha like 3)
- TUBB (tubulin beta class I)
- TUBB2A (tubulin beta 2A class IIa)
- TUBB4B (tubulin beta 4B class IVb)
- TUBB6 (tubulin beta 6 class V)
- TUBB7P (tubulin beta 7 pseudogene)
- UBA52 (ubiquitin A-52 residue ribosomal protein fusion product 1)
- USP17L7 (ubiquitin specific peptidase 17 like family member 7)
- WNT7B (Wnt family member 7B)
- XRCC6 (X-ray repair cross complementing 6)
- XRRA1 (X-ray radiation resistance associated 1)
- YWHAE (tyrosine 3-monooxygenase/tryptophan 5-monooxygenase activation protein epsilon)
- YWHAZ (tyrosine 3-monooxygenase/tryptophan 5-monooxygenase activation protein zeta)

Gene list: BL6340 (ANKRD17)
